# thrombophilia due to HRG deficiency

Organism: Xenopus tropicalis
Source: Alliance of Genome Resources disease annotations
Evidence codes: IEA electronic annotation

A thrombophilia characterized by decreased histidine-rich glycoprotein (HRG) plasma levels and a tendency to develop thrombosis that has material basis in heterozygous mutation in HRG on chromosome 3q27.3.

Associated genes (2):
- fetubl.4 (fetuin B like gene 4): implicated via orthology, IEA based on HRG (Hsa)
- LOC100496190 (fetuin-B): implicated via orthology, IEA based on HRG (Hsa)

Identifier: DOID:0111903
Synonyms: hereditary thrombophilia due to congenital histidine-rich (poly-L) glycoprotein deficiency; hereditary thrombophilia due to congenital HRG deficiency; HRG-RELATED CONDITION; THPH11; thrombophilia due to elevated histidine-rich glycoprotein; thrombophilia due to histidine-rich glycoprotein deficiency
Parent terms: is a autosomal dominant disease; is a thrombophilia
